Organism: Mus musculus (genes given as human orthologs)
Source: Harmonizome dataset Allen Brain Atlas Adult Mouse Brain Tissue Gene Expression Profiles
Set type: tissue
Association: gene-tissue associations by differential expression of gene across tissues
Measurement: gene expression by in situ hybridization

High expression (1131):
GPR87, TTLL4, COL23A1, C10orf90, OR9A2, SPINK1, MTNAP1, HESX1, TFCP2, CAV3, PGR, RBBP6, CLOCK, GPAT3, NR2F2, GPBP1L1, GCLC, YIPF7, S100PBP, ABCB7, NR1D1, DERL2, RPL5, DNAJC11, ING5,
PARP8, PBX1, KAT14, FGF23, GAL, PRPS1L1, ADCY6, XRCC2, ACTRT2, POLR2D, ESR1, ADGRG1, ACADVL, MYO1F, PDIK1L, FAM13C, RNPC3, PLEKHN1, VAX1, SGCG, CYP24A1, MEST, HAND1, GLG1, HORMAD2,
GPC3, RPS25, LMAN1L, NTS, DDX19B, SCML4, GC, SHISA2, BLCAP, PLEK, UBXN2A, ADAM28, PRDX4, SCG2, USP27X, HAUS4, TRAPPC2L, CENPM, PPP1R14C, MC4R, MTARC1, P3H3, GNB2, ADIPOQ, COL4A3,
ACOT8, AADAC, DYNLRB1, COQ8B, PRKRIP1, TSLP, NUF2, IL4I1, CPSF4L, UNC45A, PRMT2, OR7C2, RPS11, POU2F2, P2RX3, LIMS2, EPYC, GPX6, AGPAT1, EPX, RPS12, FHL5, ILF3, STARD3NL, GPR19,
POLQ, C1QTNF6, C1orf54, RARRES2, IGBP1, ZFP57, RPL35, CLEC7A, FBXO10, RNF183, ZFR2, CDC7, LCN2, KCNE3, PLIN5, ABCB10, FNDC9, CCDC83, NXF1, ACVRL1, TIAL1, EBI3, VPREB3, TERF1, MARCHF7,
CCN5, TRMT2A, RGS10, TRAT1, ANKMY2, SLC33A1, SDC4, KLF15, USP24, EFCAB5, TRH, ASIC3, ANKRD39, MAGEH1, MESD, MSLN, BCL3, DLEC1, GCK, BPIFA1, KTI12, METTL18, SH3YL1, BUB3, NIPAL2,
NPHS2, PGC, LAD1, EPM2AIP1, GDF9, GPLD1, MSS51, CCDC15, SHROOM1, CASTOR1, FGF3, INTS8, P4HA2, LSM14A, PNOC, FZD2, CNN2, VKORC1L1, APOA2, SPAM1, SETDB1, SNX33, CDK5RAP1, TMEM164, SLC68A1,
GTF2H2, GPR101, PLEKHA8, QNG1, E2F1, HOXA7, SSH3, DDX39A, P2RY6, TOM1, TMEM190, KLF4, HDAC6, TMEM9, NUBP2, MAML3, RCC1, EDA2R, KCNU1, EBF2, SLC14A2, RAB4B, KANSL1, TMEM209, RAB44,
FERMT1, AHCY, RPS7, C19orf44, TIMD4, BIRC6, CHD1L, CCDC28A, TRO, TBC1D10A, ACO1, HNF4A, PSMB11, SYT10, AWAT1, ZNF280D, ARRDC2, TP53BP1, EXOSC2, MARVELD1, EFNA5, PODXL2, PCDH17, CTSK, AGPAT5,
VSIG4, TMLHE, DDO, UBA1, ELOVL3, OBSCN, RANGAP1, ADAM29, HEATR1, HSD3B1, DRC11, ASTE1, PFDN5, ITPRID1, INHBE, YME1L1, NAA15, LZTFL1, CCDC82, GOLGA5, HM13, MED7, CRELD2, TSPAN10, ITGA2B,
FGF17, ATF3, IL17B, PEG10, NPEPPS, G6PC1, RAD1, PABPN1, METAP1D, USP37, NTRK2, RIPPLY3, SRSF3, ISG20L2, TXNDC5, PSMB4, RABIF, BTNL2, GDPD2, CD300C, CD4, RABL2A, FSCN2, LPAR3, SPINT2,
VPS37C, CLN3, ALPI, ACADS, WDR46, BRWD1, C14orf180, KLHL36, CSPG5, ONECUT1, LYRM2, MKLN1, SAMSN1, USP11, PDIA3, GSX1, ARHGAP4, MANSC1, HSD17B13, SLC5A8, FAM20B, IGSF5, AKR1B10, MOGAT1, CPB2,
MYCBP2, SENP7, CCND2, SLC5A11, CFAP410, CHD1, ASB15, LIN7C, SLC7A6OS, CD300LD, ERMAP, TMCC3, ANKRD2, TXNIP, TMEM161B, VIPR2, NFKBID, HPDL, PRKCSH, THOC3, ORMDL3, DDB2, BET1, FOXL1, ZDHHC11,
PTX3, PIAS4, ANGEL2, MPZL2, TUBG2, RPN1, RPS3, CPLANE1, CCNJ, SRSF2, RPL19, MACROH2A1, SSBP4, CRYZ, RPS21, FOXD4, OR4C45, PRPF3, VPS11, SMIM3, MUC15, SARAF, TMEM185B, PPM1M, MS4A7,
GSTP1, LAT2, GOLM2, TMX1, AVP, PANX3, NUFIP1, ADAM30, SKIDA1, MAGED1, STRIP1, NCK2, RGS16, TSN, IFT81, PER2, PACC1, XKR9, NOL4L, C1orf74, POMGNT2, CIMIP6, TOR4A, E2F2, MYPN,
CALCR, BEGAIN, NKG7, ZNF467, YIPF5, FCER1G, MFAP2, TMEM168, BRD3, USE1, ITGB7, DPYD, TXNDC11, CNTD1, DONSON, RMP64, ZNF43, MYD88, FHAD1, FRZB, PAK3, GRIK1, ANAPC4, RNF139, ILKAP,
ANXA13, OXT, THAP2, EXOC3L4, AMFR, CGREF1, GARNL3, NOS2, TSLIG2, DNAH1, APOC2, DLK1, IFNAR1, ALDH16A1, SAP18, SULT1C3, CCDC77, ZMYM3, AQP3, FPR2, C3orf52, RALA, LRP1B, RAB27B, ZPBP,
ETFA, EXOC3, GUCY2D, CDK4, PAN3, METTL1, MZT1, TBC1D8B, ARL10, COBLL1, OTOS, LBX1, RPL23, SMS, PCDHGA6, ASB4, VAV1, GPR22, AFF4, C11orf65, IL31RA, SLC13A3, FAM178B, DISC1, FMO1,
LRPAP1, RCN1, KRT14, KLKB1, PLPP2, JMJD8, CYB561D1, RNASE9, ADAMTS12, PSMD4, KLHDC8B, FTCD, PLSCR3, NMUR2, ZMYM4, TRPC5, TFDP1, SFPQ, PDIA6, ELOF1, KDM5A, IRF7, NADSYN1, NGB, TMEM186,
HSCB, CCN4, CPSF7, TSGA13, TTLL3, XXYLT1, KMT5C, SUB1, HUWE1, RPS6KA6, CEMIP2, ABRACL, GJD4, ERP44, REEP6, SFI1, ZBP1, CRTC3, UCKL1, RSPO1, IDH1, MARCKSL1, STC1, CABP2, METTL25B,
BLTP1, PTDSS2, NYNRIN, LENEP, CD38, CBX7, CELSR3, ERG, WDR55, MFSD1, EIF2B2, FSTL5, GPR171, TSSK2, GALNT16, GALNTL6, UTS2, CST5, SELL, LECT2, MYLIP, KISS1, UHRF1, PRDX6, NMB,
HHAT, TAF5L, LOC728763, GET1, DNHD1, FKBP6, CAPZA3, RCN3, ALMS1, CANX, DNMT1, RPS15, NOP16, NXPE2, AR, AGPAT2, SPMAP2, SEC61B, SDK1, MMP12, DLX1, PCGF1, TMEM106C, IP6K2, NAA10,
LTC4S, CFAP68, ZFR, PLA2G6, C3orf38, RORB, EPCAM, LRRC8D, LMNA, SLC25A35, SLC35A1, MBL2, ZDBF2, CLEC11A, FAM216A, SULT1B1, ITIH3, UQCC6, HNRNPD, CRIM1, VAT1, GNL3L, AMIGO2, SCARF1, ECEL1,
TAPBPL, DERL3, DISP3, ARRDC1, SCTR, ARL4A, LOC730159, GUF1, MGAT1, DDX39B, AASS, MAP3K19, CHFR, DCXR, CD8B, NONO, FIBP, SASS6, KRCC1, APBA3, CREB5, PRKAB1, COQ4, TRARG1, EFNA2,
LIME1, MCM8, RIOK3, RMC1, UTP18, IFT172, BAHCC1, ECI2, PNP, ORC5, TMED4, RPL3L, GRHL2, HACL2, RASA4, ALX3, TCTA, UTF1, TWF1, REG1A, CLCA1, IL4R, FOXJ1, TSPEAR, GOLPH3L,
POFUT3, ZFYVE1, REG4, MAJIN, VKORC1, REPS1, HSD3B7, PECR, MRGPRE, SAR1A, MLST8, VRK2, STPG4, NUDT16, PRPF6, ARR3, TRAPPC5, SNU13, IGFBP3, MOV10, GRXCR2, MYG1, ANGPTL7, HAX1, ATP10B,
DAPL1, NAA30, RFXANK, MCM3AP, ANKRD13D, CMC2, RFTN1, CHTF18, CHORDC1, IL18BP, SLIT2, MYEF2, HYAL1, DCAF10, EIF6, CD86, GEM, APOA1, SEMA4G, FAM110A, C3AR1, NNAT, RPL8, TNXB, VIT,
FLNA, YTHDC1, TCEA2, BTLA, PLA2G10, GPR85, TPCN2, DNTT, SPDEF, HNF4G, BAIAP3, NIPAL4, TNFAIP2, TBC1D21, CENPQ, PPAT, MCUB, DPPA4, TMEM82, ANKRD10, CORO1C, CXCL10, ERO1A, MECP2, ALPK2,
PPRC1, RPS19, CRISP2, KCNE4, FBXO5, MTHFR, ATXN7L3B, ERCC3, DYRK1B, TIFAB, CNDP1, ETV4, TEX12, RHBDD1, TMEM176A, LRTM1, FBXO8, SLC16A10, PLPP7, CUL1, LANCL1, HOOK3, PARP10, SERPINA10, CYP26A1,
CCR2, NHLRC2, ISLR, MYO15A, DAAM1, DPP3, RIPK3, FAM120C, RPL18A, FCGR2B, PITPNM1, FIS1, FASTKD5, TNFSF18, PIR, RTL5, SIL1, N4BP1, CXCL13, NLRX1, CCDC178, MLC1, N4BP2L2, KPRP, CBX5,
CHST3, FCHO2, MINAR2, MAP6D1, ADGRE5, BAIAP2L2, SOS2, PSMG3, ERGIC1, SECTM1, CPA1, GABRQ, ARG1, C12orf60, NSMCE1, ZC2HC1C, IDH2, PRRC2B, RGS1, TIA1, IL13RA1, CYP21A2, SBSN, ABCD3, DEGS2,
MACIR, PKP4, ARMCX3, CLEC1B, IKZF1, PPWD1, ZNF91, ANKS4B, CYP51A1, LOC81691, SPATA24, NDN, NLGN2, NUP205, PCDHA2, ARHGAP36, PRMT1, BBS7, BEST1, PAPPA, RESP18, IGSF1, CIAO3, SLC5A9, NUFIP2,
CYP4F22, SLCO1A2, RNF208, EPS8L1, GTSF1L, FXYD6, ZNF383, CNFN, FAM3B, CST7, CLCC1, SH2D7, HNMT, PCSK1N, TMEM183A, NEK5, RRH, ENTPD6, SND1, TARBP2, C11orf68, LIPH, DYNC2H1, SLC67A1, TMEM144,
SLC43A1, CYTH2, RRP12, PEX11A, IL4, SPMAP2L, RBL1, S1PR3, STEAP3, DNASE1L1, PI4K2B, RAD54B, TMEM67, CCDC18, ARMC10, GNPDA2, PRPSAP1, AMY2B, EBP, LFNG, CDH2, MTX1, GTF3C5, IGFBPL1, PDX1,
RNASE2, BCL2L12, AQP8, UTP15, VTI1B, THSD7B, MPO, RNF215, HERC1, PTRH2, PELI1, ODF2L, COLEC12, TRIL, FHL1, EIF1AD, GRTP1, CA8, FAM193A, USB1, GTF2I, HSD17B10, MAGEB16, CHST7, OR6S1,
MAST1, TMEM248, INO80, TMX4, SLC26A1, DHCR7, TPO, IL5RA, ZFP69, UBE2I, EMILIN2, PRG3, GNAS, NHEJ1, B3GALNT1, NUP43, CD99L2, LARS2, SLC4A1, RPAP1, TAP1, NLRP12, BHLHA15, RNF207, RHBG,
SAMD14, INSL5, CADM1, PPIH, CLEC12A, ERI1, ZCCHC12, CCDC180, SPMAP1, ALKBH8, IZUMO1R, CAAP1, GLRA3, EHD2, CFI, KIAA1328, TRAFD1, CD79A, SDCBP2, LOX, VGF, ZDHHC13, F2, NEK8, OS9,
AIMP2, PRLR, ZNF32, CHCHD3, CCDC106, EXOSC10, TCL1A, RP1L1, NLRP5, SLC25A38, CBX2, RRP7A, PELI3, MRPL50, ARL6, BLK, GRB10, ARHGDIA, RBM4, TMEM217, CHD2, LAMA4, SOX9, IST1, LYPLAL1,
CAVIN2, LMBR1, HOXA3, GPT, SLC41A3, PSEN1, CYP1A1, PLA2G4B, DPPA5, A4GALT, SLC27A1, MPRIP, EEF1B2, KATNBL1, P3H4, SENP6, OPN1LW, GPR17, RPS10, MAPKAP1, ZNF483, DBN1, DUOXA1, TRPT1, PLOD1,
BRS3, DMRT1, NOG, COXFA4L3, MMACHC, LRRC40, CHRNB2, KMO, FAM149B1, DPM3, TRIM63, MRPL43, RPL35A, MIS12, SPAG7, VAMP5, SLTM, FREM2, CFB, GPR50, RASIP1, CLCA2, CTRL, DGKK, CCDC39,
VMA22, FAM180A, SLC5A3, OSGEP, CATSPERB, LRRC18, SPINDOC, SLC35C1, FADS1, REST, ENGASE, STX17, CHEK2, C1orf35, FAM53A, PILRB, FAM162A, CASP6, SET, AGBL2, LRRC36, MED27, ADHFE1, RNF213, PIK3R4,
EMILIN1, UBE2K, SLC22A17, GABRB1, CEBPE, COG2, HTATIP2, MTMR6, DNTTIP1, RAB11FIP3, OR13D1, TIMP1, PLA2R1, MYCBPAP, MND1, ANO9, KRT28, RPGR, MRPS23, CSN3, CNOT10, TKT, P3H1, METTL22, TIPIN,
E2F5, PLXNB2, SPCS2, SYNGR3, SFXN2, KRTCAP2, PLSCR1, SFT2D2, PROC, HP1BP3, MACROH2A2, TRMT6, HSPB8, CIMAP1C, ZFP82, C19orf53, CUL7, EPS8L2, GNPAT, HPS1, FERMT2, SRSF10, SCAMP4, TAS2R46, SYNE2,
CDCA8, NOL3, P2RY14, TEX22, AKAP10, RIN3, ZFHX3, GART, MRPS2, EGFL7, MYOCD, SMARCA1, SLC3A1, FLII, HABP2, MIS18BP1, ITM2C, FGB, KRT81, ATOH1, ASTN1, C16orf54, POSTN, SEC61G, NHLRC3,
CLEC4M, CASD1, RPL17, NLRP3, CACUL1, EPHX3, RNPS1, ART4, OAF, CNN1, RBIS, RPS16, TOMM6, COL22A1, PIGV, PKD2L2, ERP29, SCNN1G, BACH2, DNAL4, TCP1, CTDSP1, CREM, RER1, TPP2,
P2RY12, COL4A1, ZNF354A, PDCD4, ALPG, ZFP42

Low expression (472):
PEAK1, SERPINA5, TAF7L, ASAP1, ST3GAL6, SNF8, BZW2, ZDHHC24, TTLL7, TMEM263, KCND1, SMG8, MTPAP, ZBTB44, CEP72, HIGD1C, RLIM, FAM131B, LDHC, KLHDC7A, EPN3, IFNB1, NCAPD3, IPMK, CEP76,
PC, KCNJ11, GTF2E1, RRM2, SEPHS1, ADAMTS17, C2CD3, GPR12, ENO1, NDUFB3, MICU1, TOMM22, TIMM8A, SHMT2, BTBD1, TCAP, KRT18, CD164L2, NCAPD2, DMGDH, SPATA33, SYCE2, CAPN1, ODAD1, PAQR9,
TTBK1, NOTCH1, PLCZ1, TMEM260, PGAP6, USPL1, CCDC43, RIOX1, FAM107B, TSNAXIP1, ATG9A, SPATC1, SLC29A2, AQP11, UBAC1, TBL1XR1, PYROXD1, TRMO, SPDYA, DIS3L, TK1, AGPS, RAPGEF2, PPP2R2A, EGFL6,
BRAF, GLIS3, ZFAND1, VWA5B1, OARD1, NCKAP1, UROS, GPATCH2, POLR1C, ZBTB10, CPLX3, GLCCI1, PRCP, C8orf82, SERF2, MSH3, C17orf75, FES, TEX30, WFDC8, CORO1B, PPP2R3C, ASPRV1, KIF20A, TMEM43,
NUPR2, FBRSL1, THEM4, TRIM33, RIPK1, DEXI, DOK4, ANKLE2, TSLIG3B, HAUS5, HECW1, PRM3, PARG, GNA12, DDX21, KAZALD1, USP49, SUN2, ME3, HNRNPA2B1, IL2RA, PABPC1, POU4F1, POLR3A, NPLOC4,
STBD1, CBX4, STX8, MRPL57, EIF3J, INPP4A, PATL1, C19orf18, LHPP, ARHGEF37, APOBEC4, TMEM81, TBP, MTCH2, PIN4, GMPR2, SPATA46, UBXN7, DDX10, TTC33, MFAP4, PDE7A, SSNA1, HOXC5, TMEM87A,
SV2B, SLC7A8, ZBTB26, SYT12, ENY2, CADM3, HOXD1, MRPL3, CYP2R1, ZNF235, TCF19, KCNQ2, LYSET, RABGEF1, LPIN3, ARL14EPL, KLHL40, SUN1, SGF29, UNC50, C1QTNF12, HEATR5A, SCNN1B, NOM1, ICA1,
NCK1, KCNMA1, SYT5, SORT1, CDK16, SACK1G, PHF21A, PORCN, ODR4, LYSMD2, TGFBR3, SMIM20, DNAH14, ZNF592, MPV17, ESF1, OLIG3, CDK5RAP2, ZNF322, MOB2, C2orf69, NECAB3, WARS1, CCNI, CHCHD7,
RTF2, F5, MIA3, CPS1, RAPGEF5, PPP2R2D, PFN3, PACRG, NDUFA3, LMNTD2, CTR9, GDPD5, FGFBP3, AMPH, PLPP5, KCNJ3, OSBPL7, NPM2, TNMD, COMMD9, REL, PARP1, DDHD2, HCFC1R1, PIF1,
PCDHGC5, POLR2J, LEMD3, NKIRAS1, ACTG2, DCAF6, SLC12A5, ITPKC, GDF7, C1orf159, PMM1, SAE1, NDUFAF7, TUT7, RRAGA, DNA2, NTNG2, RAB8A, EEF1AKMT1, TMEM243, ARSA, DIRAS2, UBXN2B, TNKS2, CBX8,
GPR152, SACK1D, ACBD5, CACNB4, FAM124B, PKLR, MIEF2, KIF6, RIMS1, C6orf47, NDUFAF4, MAP1A, DPP7, PCDHB3, KCNA6, PRKD2, POLDIP2, GBF1, TRAK1, LATS1, UBE2G1, RWDD1, ZNF704, PPFIBP2, STARD9,
TBX19, CCDC93, ZC3H4, KMT5A, DAPK3, ZFYVE9, LMNB1, SH3TC2, MAN2A1, EXOC6B, KCNA2, TLK2, PPM1K, MEGF9, FYTTD1, SERPINA9, MRPL49, TFIP11, SVIL, TMEM151A, FBXO41, TRIM50, RCBTB1, STK38L, TRIAP1,
MORN5, UBE2D1, CNDP2, LPCAT4, CYB5R1, COXFA4, ARHGEF2, SAMM50, ATXN7L3, GLP2R, USP5, PGBD5, ACOX2, ORC2, INSR, FNBP4, RGP1, ANKRD12, SGO1, RANBP3, POMT1, AFF1, OR7A17, TRNP1, ZCCHC3,
MPHOSPH8, NDUFA9, AMZ1, DCP2, ZBTB43, NDUFA10, RAB5IF, PGCKA1, BRI3, KIAA0513, SLC38A5, NEK1, CKM, ZNF274, NIM1K, MED23, ZNF710, SOCS2, YIF1B, CLTC, NIPA1, NSMCE2, BLNK, FSAF1, ITGA7,
PRKAA2, TRAPPC11, NAT2, SCHIP1, PEBP1, PWWP3B, CLTRN, TIGAR, C1QTNF5, RASSF4, TDRP, MTHFD2L, EXTL1, HTR2B, ROBO2, DIO1, KLHL30, COG6, ITPRIP, INTS15, CTHRC1, SPAG9, GXYLT2, PTGES, TBC1D12,
NACC1, PYGO2, TMEM177, QTMAN, YBX3, RAP1GDS1, HSD17B1, PTPN3, EDN3, ATP13A3, MYBPHL, MRPL55, NME6, MYO6, F2RL3, SHISA4, EIF1AY, SEC14L1, CCT8L2, STAG1, ENTREP2, NT5C1A, FGD4, ATP5F1C, SEC14L4,
ACTA2, RCOR1, CDA, ABCA5, RNF43, SF3B4, SYNDIG1, RHOU, PLPP6, ERF, TSC22D2, PPFIA1, KRT222, NPEPL1, GRINA, CCDC87, TCEAL5, ARMC6, NDUFB6, BAP1, MARK1, TPX2, ZNF35, MAP1LC3B, CFAP221,
RMND5A, HENMT1, CACTIN, SYT7, TNNT2, SIAE, CDS1, TREH, STRBP, POLR1B, ULK4, SYTL2, ATP6V1G2, COLGALT2, HPN, TMEM120A, DNAAF2, PBK, SLC16A7, NRN1, ACP3, AP1S3, CFAP184, C20orf96, STYK1,
ATP2A2, TEP1, ZNF180, TALDO1, KCNA1, POLG, GPR155, DTD2, ZC3HAV1, COASY, PROKR1, HEBP1, SLAIN1, RSL24D1, REN, RRM2B, NREP, ARFGEF1, SLC24A2, CBX6, CNKSR2, BICD1

Gene set: Anteroventral periventricular nucleus
